Organism: Homo sapiens
Source: Harmonizome dataset HMDB Metabolites of Enzymes
Set type: metabolite
Association: protein-metabolite associations by manual literature curation
Measurement: association by literature curation

Genes (34):
PNLIPRP1, CPT2, CD36, APOE, MGLL, DGAT1, PNLIPRP2, PNPLA3, SLC27A1, DGAT2, APOA1, LIPC, APOC3, CEL, APOB, P4HB, MOGAT1, CES1, LIPF, LPL, APOA4, MOGAT3, CPT1B, PNPLA4, LIPA,
APOA5, MTTP, CPT1A, LIPE, PLB1, MOGAT2, CETP, LIPG, PNLIP

Set: TG(24:0/20:4(8Z,11Z,14Z,17Z)/20:4(8Z,11Z,14Z,17Z))
Link: http://www.hmdb.ca/metabolites/HMDB47624
